Gene list: GOBP_EYE_PHOTORECEPTOR_CELL_DEVELOPMENT
Species: Mus musculus
Database: MSigDB 2026.2.Mm, GO biological process
Description: eye photoreceptor cell development
Exact source: GO:0042462

Members (47):
Gnat1 Th Pde6c Gngt1 Pdgfb Olfm3 Rorb Dzank1 Rp1 Thy1 Vegfa Gnat2 Rpgrip1 Bbs4 Cfh Mir124a-2 Prkci Hcn1 Mir124a-1 Crb1 Dio3 Mir96 Prdm1 Fscn2 Samd11
Rpgr Pax6 Mir182 Rab37 Ccdc66 Nr2e3 Mir183 Cnga3 Naglu Trpm1 Rdh13 Crb2 Nrl Cep290 Alms1 Ntrk2 Ahi1 Bhlhe23 Tulp1 Mfrp Samd7 Cabp4
